# riboflavin metabolic process

Organism: Sus scrofa
Source: Gene Ontology annotations
Aspect: biological process
Evidence codes: IBA biological aspect of ancestor

The chemical reactions and pathways involving riboflavin (vitamin B2), the precursor for the coenzymes flavin mononucleotide (FMN) and flavin adenine dinucleotide (FAD).

Genes annotated directly (1):
- RFK (riboflavin kinase): involved in, IBA

Identifier: GO:0006771
Synonyms: riboflavin metabolism; vitamin B2 metabolic process; vitamin B2 metabolism; vitamin G metabolic process; vitamin G metabolism
Parent terms: is a flavin-containing compound metabolic process
Child terms with annotated genes: riboflavin biosynthetic process (1)
